Organism: Mus musculus
Source: miEAA, miRPathDB GO Biological process mature

microRNAs (5):
- mmu-miR-206-3p
- mmu-miR-664-3p
- mmu-miR-222-3p
- mmu-miR-503-5p
- mmu-miR-1a-3p

microRNA set: positive regulation of NF-kappaB transcription factor activity
